Organism: Homo sapiens
Source: DSigDB
Evidence: PubChem bioassay activity

Targets (1):
- STK33 (serine/threonine kinase 33)

Compound: Stylophorin
